Organism: Homo sapiens
Source: miEAA, MNDR precursor

microRNAs (1):
hsa-mir-320a

microRNA set: Cardiotoxicity
